# CHD4

Organism: Homo sapiens
Source: Harmonizome dataset NURSA Protein-Protein Interactions
Set type: interacting protein
Association: protein-protein associations by co-occurrence of proteins in complexes recovered using IP-MS
Measurement: protein complex by immuno-precipitation followed by mass spectrometry

chromodomain helicase DNA binding protein 4. The product of this gene belongs to the SNF2/RAD54 helicase family. It represents the main component of the nucleosome remodeling and deacetylase complex and plays an important role in epigenetic transcriptional repression. Patients with dermatomyositis develop antibodies against this protein. Somatic mutations in this gene are associated with serous endometrial tumors. Alternative splicing results in multiple transcript variants encoding different isoforms. [provided by RefSeq, Jul 2014] (NCBI Entrez Gene Database, 1108)

Genes (1):
MTA1

Link: http://www.ncbi.nlm.nih.gov/gene/1108
